Organism: Homo sapiens
Source: ChEA3 tissue library, hematopoietic
Content: genes co-expressed with the factor in samples of this tissue

Co-expressed genes (300):
PRELID3BP7, RPS3AP52, MTREX, SLC43A1, USP25, HNRNPA3P4, IL4, GOLPH3L, HNRNPLL, IGKV1OR9-2, EID1, ABC13-48559800H2.2, ZSCAN21, NIFK, HNRNPA3P5, SMC2, DEK, SDK1, ZGPAT, MTRNR2L1, NPM1, RPL23AP95, CTSLP8, AC079248.1, H4C7,
GRK6P1, DHFRP2, DDX12P, CTSLP6, RP11-603J24.9, TMCO1, HNRNPH3, AC009491.1, YWHAE, TFDP1, MTRNR2L12, NUCLEOLIN, EIF5B, SERBP1, HMMR, ANP32A, TCAF2P1, DDI2, CDCA2, MPHOSPH10, GM2AP2, DDX18, HNRNPA3P3, ZC3H13, NUCKS1,
LEO1, DDX46, MRPL51, NT5C1B-RDH14, SRSF1, TRMT112P6, RP11-134G8.2, CANX, STARD7, GAR1, SSB, AC090453.1, TFAM, JPT2, ASF1A, METAP2, PAICS, RP11-678D18.1, ANKRD27, RUMY4, EIF3A, LARS1, G3BP1, RP11-423H2.1, RPS3P1,
HSPE1, PDCD10, IPO7, NINJ2, XRCC5, RP11-249C24.12, RP4-753D5.3, CTSLP1, GUSBP12, RP3-329A5.1, HNRNPA2B1, ECHDC1, HNRNPA3, RP1-57E3.1, TPR, DLGAP5, SMC1A, PCM1, RP11-1396O13.22, HNRNPA3P10, FAM50B, MT-ND6, UGT2B25P, HNRNPD, FXNP2,
RP11-155G14.5, RP11-753E22.3, TOP2A, FKBP4, RPS15AP11, RP11-18B16.1, OR7D4, H4C5, RPL23AP10, WFDC9, FAM89A, DYNLT2, RP11-415K20.1, C2orf69P4, PDX1, ZFAND1, RPS4XP1, RPP40, RP11-336N8.3, TRGV3, RPL21P9, RPL35P1, HNRNPAB, PRKAR2B, AC017079.3,
ZNF155, NUS1, HES5, ECEL1P1, HSP90B1, RP11-542C16.2, RAN, ESF1, PTMAP5, AL513412.1, NUDCD1, SERBP1P1, RP13-93L13.1, NAA50, CTA-440B3.1, AGPAT5, PPIL1, MTND1P20, RP11-1094M14.7, KRT36, PKIA, RP11-151F5.2, RPL21P18, MT1P3, HEATR1,
RP11-20O24.4, ACTR6P1, RPL31P63, RIMOC1, TAF15, RP11-731J8.1, CTD-2194F4.2, ODC1, CRYGA, DRD3, RP11-118H4.1, BSCL2, PPIG, RPS14P8, RSL1D1, U2SURP, MT2P1, MTND4LP14, FAM133CP, SMC4, RAD51AP1, GTF2A1, YWHAG, ARMCX6, ROCK2,
WBP11, PRPF38B, SMIM10, HNRNPA3P12, SOD1, RPL21P67, CCT8, SSBP1, RP11-392O18.2, ALG3P1, RP11-452N17.1, CCL4L2, TRAV8-3, CDK5RAP2, CNBP, RPL35AP, CFAP97, GSK3B, PA2G4, BAZ1B, RP11-615I16.1, RPL5P3, YBX1P1, ANP32B, C11orf71,
CCT2, TRMT112, RBMX2P3, CDC25C, PRSS36, CTC-436P18.5, RP11-727A23.1, SETD3, THSD1, RPEP4, HDAC7, CCNA2, CAMKMT, LSM14A, CTC-487M23.8, LDHB, TARDBP, GFRA4, TRIM77, CH17-478G19.2, RP13-313G19.2, RPA2P3, CTC-575D19.1, HMGB1P20, NMTRQ-TTG12-1,
RP11-277J24.1, MTRNR2L5, CALM2, DKC1, RP11-428J1.2, PDCD4, CTB-102L5.4, TAL1, H3-3A, LEPR, HDAC2, EIF2S2, PPIA, FAUP1, MT-ATP8, SCOC, DHFR, ITGB1P1, RP11-478B9.2, HLTF, EIF3J, MFAP1, KTN1, CSTF3, SMC3,
AC008280.1, IQCF2, APEX1, CBX5, RP11-134G8.6, PAPOLA, RP11-311B14.1, ST13, NOLC1, HSD17B4, SUPT16H, MTRNR2L10, CTD-2550O8.7, RP11-262M14.2, YIPF7, PNN, DNAJC8, MPHOSPH8, RPL7P47, RP11-545M17.3, MTND4LP24, RP11-27M5.1, MRPS35, PRRC2C, LRPPRC,
XXBAC-BPG32J3.22, TSLIG3A, NRDC, RAD50, RPL5P8, ARCN1, H3P16, RP11-520P18.1, HLA-J, SNRPEP9, SLC35F3, RP11-445J14.1, RANP2, TP53, MRPL3, PPP1CC, ZNF76, RP11-385D13.1, MTND4P23, RACGAP1, MAGEF1, VPS26A, TNPO3, CCAR1, YBX1

Transcription factor: CEBPZ (CCAAT enhancer binding protein zeta)
